Organism: Pseudomonas aeruginosa PAO1
Source: Gene Ontology annotations
Aspect: molecular function
Evidence codes: IBA biological aspect of ancestor; IEA electronic annotation

Genes annotated directly (2):
- phnB: enables, IBA
- trpD: enables, IEA

GO term: anthranilate phosphoribosyltransferase activity
Catalysis of the reaction: N-(5-phospho-beta-D-ribosyl)anthranilate + diphosphate = 5-phospho-alpha-D-ribose 1-diphosphate + anthranilate.
Identifier: GO:0004048
Parent terms: is a pentosyltransferase activity
